Organism: Danio rerio
Source: Alliance of Genome Resources disease annotations
Evidence codes: IEA electronic annotation

Associated genes (1):
- hbba2 (hemoglobin, beta adult 2): implicated via orthology, IEA based on HBB (Hsa)

Further genes annotated to more specific terms (50):
ccl35.1, tlr9, il1b, chia.5, muc5d, si:ch211-241b2.5, ccl38.6, sox2, mbl2, nr3c1, plaua, smarcb1a, cfbl, plaub, stat3, tnfa, cdkn1a, fas, irak4, cftr, anxa1b, anxa2a, smarcb1b, cfb, chia.4,
prdm1a, anxa1d, prdm1b, clu, il13, anxa1a, lta, chia.3, tnfb, ccl35.2, anxa2b, tp53, gpx3, pdgfba, abcb4, prdm1c, bfb, ccl38.1, chia.2, tlr2, tlr4ba, mmp9, ltc4s, anxa1c, pdgfbb

Disease: paranasal sinus disease
Diseases affecting or involving the PARANASAL SINUSES and generally manifesting as inflammation, abscesses, cysts, or tumors.
Identifier: DOID:1352
Synonyms: disorder of nasal sinus; paranasal sinus diseases
Parent terms: is a nose disease
Child terms with annotated genes: sinusitis (30); Paranasal Sinus Neoplasms (20)
